Pelizaeus-Merzbacher spectrum disorder
Homo sapiens, GenCC gene-disease validity submissions

Identifier: MONDO:0010714

Genes (1):
- PLP1 (proteolipid protein 1): definitive (x-linked, Ambry Genetics); definitive (x-linked, ClinGen) PMID:1723945 PMID:2773936; strong (x-linked, Labcorp Genetics (formerly Invitae)) PMID:18470932 PMID:23344956; definitive (x-linked, G2P) PMID:1384324 PMID:1605230; 1 more
